Kmt2c
Mus musculus, miEAA, NPInter mature

microRNAs (10):
- mmu-miR-130a-3p
- mmu-miR-130b-3p
- mmu-miR-130c
- mmu-miR-26a-5p
- mmu-miR-26b-3p
- mmu-miR-301a-3p
- mmu-miR-301b-3p
- mmu-miR-6341
- mmu-miR-6389
- mmu-miR-721
